# nuclear exosome (RNase complex) (GO:0000176)

Organism: Homo sapiens
Source: miEAA, GO Annotations indirect mature

microRNAs (231):
hsa-miR-1-3p hsa-miR-10a-5p hsa-miR-10b-5p hsa-miR-1207-5p hsa-miR-1238-5p hsa-miR-124-3p hsa-miR-1245a hsa-miR-1257 hsa-miR-125a-5p hsa-miR-125b-5p hsa-miR-1262 hsa-miR-1271-3p hsa-miR-1271-5p hsa-miR-1273h-5p hsa-miR-1276 hsa-miR-1281 hsa-miR-1285-3p hsa-miR-129-5p hsa-miR-1304-3p hsa-miR-1307-3p hsa-miR-136-5p hsa-miR-149-3p hsa-miR-150-5p hsa-miR-155-5p hsa-miR-182-5p
hsa-miR-1827 hsa-miR-186-3p hsa-miR-1910-3p hsa-miR-1915-3p hsa-miR-192-5p hsa-miR-193b-3p hsa-miR-194-3p hsa-miR-196a-3p hsa-miR-206 hsa-miR-212-5p hsa-miR-214-5p hsa-miR-215-5p hsa-miR-219b-3p hsa-miR-222-3p hsa-miR-2355-5p hsa-miR-24-3p hsa-miR-26b-5p hsa-miR-297 hsa-miR-302f hsa-miR-30a-3p hsa-miR-30a-5p hsa-miR-30b-3p hsa-miR-30c-1-3p hsa-miR-30c-2-3p hsa-miR-30c-5p
hsa-miR-31-5p hsa-miR-3146 hsa-miR-3149 hsa-miR-3163 hsa-miR-3174 hsa-miR-3187-5p hsa-miR-3188 hsa-miR-3189-3p hsa-miR-3190-3p hsa-miR-339-5p hsa-miR-340-3p hsa-miR-342-3p hsa-miR-345-3p hsa-miR-3611 hsa-miR-3675-3p hsa-miR-3689a-3p hsa-miR-3689b-3p hsa-miR-3689c hsa-miR-3714 hsa-miR-371a-5p hsa-miR-371b-5p hsa-miR-372-5p hsa-miR-373-5p hsa-miR-374c-3p hsa-miR-378g
hsa-miR-382-5p hsa-miR-383-3p hsa-miR-3929 hsa-miR-4252 hsa-miR-4258 hsa-miR-4266 hsa-miR-4271 hsa-miR-4284 hsa-miR-4287 hsa-miR-4290 hsa-miR-4312 hsa-miR-4319 hsa-miR-4320 hsa-miR-4421 hsa-miR-4433a-3p hsa-miR-4437 hsa-miR-4469 hsa-miR-4478 hsa-miR-4480 hsa-miR-4481 hsa-miR-4485-5p hsa-miR-4493 hsa-miR-450a-5p hsa-miR-4534 hsa-miR-4537
hsa-miR-455-3p hsa-miR-4638-5p hsa-miR-4645-3p hsa-miR-4649-3p hsa-miR-4674 hsa-miR-4684-5p hsa-miR-4685-3p hsa-miR-4695-3p hsa-miR-4698 hsa-miR-4701-3p hsa-miR-4706 hsa-miR-4717-3p hsa-miR-4725-3p hsa-miR-4725-5p hsa-miR-4728-5p hsa-miR-4732-3p hsa-miR-4736 hsa-miR-4738-3p hsa-miR-4745-5p hsa-miR-4749-5p hsa-miR-4758-5p hsa-miR-4763-3p hsa-miR-4765 hsa-miR-4768-3p hsa-miR-4772-3p
hsa-miR-4779 hsa-miR-4786-5p hsa-miR-4797-5p hsa-miR-484 hsa-miR-485-5p hsa-miR-501-5p hsa-miR-508-5p hsa-miR-515-5p hsa-miR-5189-5p hsa-miR-5193 hsa-miR-519e-5p hsa-miR-541-5p hsa-miR-542-3p hsa-miR-548as-3p hsa-miR-548c-3p hsa-miR-550a-3-5p hsa-miR-550a-5p hsa-miR-5586-3p hsa-miR-564 hsa-miR-567 hsa-miR-5690 hsa-miR-5692a hsa-miR-5693 hsa-miR-5699-3p hsa-miR-599
hsa-miR-605-3p hsa-miR-6070 hsa-miR-6077 hsa-miR-612 hsa-miR-6126 hsa-miR-6128 hsa-miR-613 hsa-miR-616-5p hsa-miR-625-5p hsa-miR-640 hsa-miR-643 hsa-miR-6499-3p hsa-miR-6500-3p hsa-miR-6511a-5p hsa-miR-6512-3p hsa-miR-6514-3p hsa-miR-6514-5p hsa-miR-6516-5p hsa-miR-652-5p hsa-miR-661 hsa-miR-665 hsa-miR-670-5p hsa-miR-6720-5p hsa-miR-6736-5p hsa-miR-6741-3p
hsa-miR-6742-3p hsa-miR-6746-5p hsa-miR-6747-3p hsa-miR-6749-3p hsa-miR-675-3p hsa-miR-6752-3p hsa-miR-6764-5p hsa-miR-6767-3p hsa-miR-6771-3p hsa-miR-6771-5p hsa-miR-6776-5p hsa-miR-6779-5p hsa-miR-6780a-5p hsa-miR-6780b-5p hsa-miR-6785-5p hsa-miR-6787-3p hsa-miR-6788-5p hsa-miR-6791-3p hsa-miR-6795-5p hsa-miR-6799-5p hsa-miR-6811-3p hsa-miR-6823-5p hsa-miR-6825-5p hsa-miR-6827-3p hsa-miR-6829-3p
hsa-miR-6849-3p hsa-miR-6860 hsa-miR-6867-3p hsa-miR-6883-5p hsa-miR-6884-5p hsa-miR-6887-5p hsa-miR-6890-3p hsa-miR-7-5p hsa-miR-7106-5p hsa-miR-7108-3p hsa-miR-7113-3p hsa-miR-7150 hsa-miR-7151-3p hsa-miR-7160-5p hsa-miR-744-5p hsa-miR-759 hsa-miR-766-3p hsa-miR-769-5p hsa-miR-7705 hsa-miR-7977 hsa-miR-802 hsa-miR-8079 hsa-miR-8082 hsa-miR-887-5p hsa-miR-889-3p
hsa-miR-890 hsa-miR-891a-3p hsa-miR-92a-3p hsa-miR-939-3p hsa-miR-942-3p hsa-miR-96-5p
